Organism: Homo sapiens
Source: GenCC gene-disease validity submissions

Genes (1):
- POMT1 (protein O-mannosyltransferase 1): supportive (autosomal recessive, Orphanet) PMID:20301582

Disease: autosomal recessive limb-girdle muscular dystrophy type 2K
Identifier: MONDO:0012248
